Disease: megalencephalic leukoencephalopathy with subcortical cysts 2A
Species: Homo sapiens
Database: GenCC gene-disease validity submissions
Identifier: MONDO:0013490

Genes (1):
- HEPACAM (hepatic and glial cell adhesion molecule): strong (autosomal recessive, Ambry Genetics); definitive (autosomal recessive, ClinGen) PMID:21419380 PMID:23793458; strong (autosomal recessive, Labcorp Genetics (formerly Invitae)) PMID:21419380 PMID:24202401; strong (autosomal recessive, PanelApp Australia) PMID:21419380
